Transcription factor: EBP (EBP cholestenol delta-isomerase)
Organism: Homo sapiens
Source: TFLink, small- and large-scale evidence

Targets (2140):
A1BG, AAR2, AARS1, AASDHPPT, AATF, ABCB7, ABCB9, ABCC1, ABCD3, ABCF2, ABCG1, ABHD10, ABHD11, ABHD13, ABHD16A, ABHD4, ABHD6, ABI1, ABLIM2, ABRACL, ABT1, ACADM, ACAP3, ACBD4, ACD,
ACLY, ACOX2, ACOX3, ACP1, ACSL1, ACTA2, ACTB, ACYP2, ADAM28, ADAM9, ADAMTS5, ADAP2, ADAR, ADCY4, ADCY7, ADD3, ADGRE1, ADGRG3, ADHFE1, ADPRS, ADRB1, ADRM1, AFF1, AFG2B, AGAP2,
AGBL5, AGER, AGK, AGTPBP1, AGTRAP, AHCYL1, AHCYL2, AHI1, AHNAK, AIG1, AIM2, AIRIM, AK6, AKAP11, AKAP13, AKAP7, AKAP8, ALAS1, ALDH1A2, ALDH3B1, ALDOA, ALG1, ALG10, ALG10B, ALG13,
ALG3, ALG5, ALG8, ALG9, ALOX5AP, ALPK1, AMACR, ANK2, ANKLE1, ANKMY2, ANKRD22, ANKRD24, ANKRD40, ANKRD42, ANKRD54, ANKS6, ANKZF1, ANLN, ANP32B, ANTXR1, ANTXR2, ANXA2R, ANXA6, AOAH, AOPEP,
AP1B1, AP1G2, AP2B1, AP3B2, AP3M1, AP4B1, AP4E1, AP4M1, AP5M1, APBA3, APBB1IP, APLF, APOBR, APOC2, APOLD1, APRT, ARAP1, ARAP2, ARAP3, ARF6, ARFIP1, ARHGAP11A, ARHGAP11B, ARHGAP15, ARHGAP22,
ARHGAP24, ARHGAP25, ARHGAP26, ARHGAP27, ARHGAP30, ARHGAP4, ARHGAP45, ARHGDIA, ARHGEF17, ARHGEF19, ARID2, ARID3A, ARID4A, ARIH1, ARIH2, ARL11, ARL15, ARL2, ARL2-SNX15, ARL4A, ARMC10, ARMC5, ARMC6, ARMC8, ARMH3,
ARMH4, ARNT, ARPC5L, ARPP19, ARRDC3, ARSG, ASB1, ASB2, ASB6, ASDURF, ASH1L, ASNS, ASNSD1, ATAD5, ATF3, ATF7IP, ATG16L2, ATG7, ATG9A, ATP11A, ATP13A3, ATP13A4, ATP2B4, ATP2C1, ATP5F1A,
ATP5F1D, ATP5IF1, ATP5MC2, ATP5MC3, ATP6V1B2, ATP6V1E2, ATP6V1G2, ATP6V1G2-DDX39B, ATP8B3, ATPSCKMT, ATR, ATXN1, ATXN1L, ATXN2, ATXN7, AURKA, AURKB, AVIL, AXDND1, AXIN2, B3GALNT2, B4GALT3, BACH1, BANK1, BAZ2A,
BAZ2B, BBC3, BBOX1, BBS10, BCAR3, BCKDHA, BCL2, BCL2A1, BCL6, BDNF, BDP1, BFAR, BIN3, BLCAP, BLM, BLOC1S1, BLOC1S3, BLTP2, BMF, BOD1L1, BPHL, BPI, BRCA1, BRCA2, BRD2,
BRD4, BRI3, BRINP3, BSG, BTN2A2, BTNL8, BUD13, BUD31, BZW2, C11orf42, C11orf68, C11orf71, C12orf57, C12orf76, C18orf32, C19orf38, C19orf48P, C1orf174, C1RL, C20orf203, C21orf58, C22orf42, C2CD5, C2orf42, C2orf76,
C3orf86P, C4BPA, C4orf33, C4orf36, C4orf46, C5AR1, C5AR2, C6orf136, C8orf33, C9orf72, CAB39, CACNA1D, CACNA1I, CACNA2D4, CALM1, CALM2, CALM3, CALR, CAMK2G, CAMKMT, CAMP, CANX, CAPG, CAPN3, CAPRIN1,
CAPS2, CARD19, CARM1, CARS1, CARS2, CASC3, CASK, CASP4, CASP8, CASP9, CASS4, CAST, CATSPERQ, CBLB, CBLL1, CBX4, CBX6, CCDC121, CCDC137, CCDC157, CCDC159, CCDC18, CCDC47, CCDC66, CCDC77,
CCDC88A, CCDC88B, CCDC90B, CCL3, CCL3L1, CCL5, CCNA2, CCND1, CCND2, CCNG2, CCNI, CCNK, CCNL1, CCNL2, CCNY, CCR2, CCT4, CCT5, CCT7, CD163, CD164, CD274, CD300E, CD55, CD63,
CD83, CDC14B, CDC37, CDC40, CDC42SE1, CDC42SE2, CDC7, CDCA5, CDCA8, CDCP2, CDH1, CDIPT, CDK11B, CDK12, CDK13, CDK19, CDK4, CDK5RAP2, CDK6, CDK9, CDKL3, CDKL4, CDT1, CDYL, CEACAM7,
CEBPG, CECR2, CELA2B, CELF1, CEMP1, CENPL, CENPP, CENPT, CENPU, CEP350, CEP70, CERS2, CERS5, CERS6, CFAP119, CFAP20, CFAP298, CFAP298-TCP10L, CFAP418, CFD, CFLAR, CHAC1, CHAF1A, CHCHD10, CHCHD5,
CHD1, CHI3L2, CHMP1B, CHMP2A, CHMP4A, CHPT1, CHST11, CHSY1, CIAO3, CIAPIN1, CIB1, CIC, CIMIP5, CIPC, CIRBP, CISD1, CLASP1, CLASP2, CLC, CLCN3, CLCN4, CLEC4C, CLGN, CLIC4, CLIP1,
CLK4, CLN3, CLPB, CLTC, CLVS1, CLYBL, CMTR1, CNDP2, CNIH3, CNOT12, CNOT9, CNPY2, CNTRL, COA5, COASY, COL1A1, COL6A5, COL9A3, COLGALT2, COMMD1, COMMD4, COMMD9, COPS5, COPS7A, COPS7B,
COPZ1, COQ10B, COQ4, COQ5, COQ7, COQ9, CORO1A, CORO7, COTL1, COX18, COX20, COX6A1, COX7A2, COX7A2L, COX8A, CPSF4L, CPSF6, CRACR2B, CRBN, CREBBP, CRLF2, CRY2, CSAD, CSF2RA, CSF3R,
CSGALNACT1, CSK, CSMD3, CSNK1G2, CSNK2B, CSPP1, CSTA, CSTF1, CTDSP1, CTDSPL2, CTIF, CTSB, CTSC, CTTN, CTTNBP2, CUEDC1, CUL2, CXADR, CXCL8, CXCR5, CYB561D1, CYB5B, CYBRD1, CYFIP2, CYGB,
CYP11A1, CYP19A1, CYP2D7, CYRIB, CYTIP, D2HGDH, DAAM1, DACH1, DAG1, DAGLB, DARS2, DAZAP1, DBI, DBP, DCAF11, DCAF17, DCAKD, DCLRE1B, DCTN1, DCUN1D2, DCUN1D3, DCUN1D5, DDIAS, DDIT3, DDIT4,
DDRGK1, DDX10, DDX19B, DDX27, DDX41, DDX42, DDX60L, DEDD2, DEGS1, DELE1, DENND10, DGKZ, DGLUCY, DHCR24, DHRS12, DHRS4L2, DHRS7, DHRS9, DIPK2A, DISP3, DIXDC1, DKC1, DLX1, DLX4, DMTF1,
DMWD, DNAAF1, DNAAF19, DNAJB1, DNAJB14, DNAJB2, DNAJC11, DNAJC19, DNAJC3, DNM2, DOCK8, DOK3, DPH3, DPH5, DPP3, DPY19L3, DPY19L4, DPYS, DRAM1, DRAP1, DRC12, DRC3, DST, DTNA, DTWD1,
DUSP16, DUSP23, DUSP5, DUT, DUX4, DXO, DYNC1LI2, DYNC2H1, DYSF, DZANK1, E2F2, E4F1, EAF2, EARS2, EBAG9, EBP, EBPL, ECE2, ECH1, ECHDC3, EDEM1, EEF1AKMT1, EEF1AKMT4, EEF1AKMT4-ECE2, EEF1D,
EEF2, EEFSEC, EFCAB7, EFTUD2, EHBP1, EHD1, EHD2, EID1, EIF1, EIF2AK3, EIF2AK4, EIF4A1, EIF4A2, EIF4G2, EIF4H, ELF1, ELF2, ELK4, ELL3, ELMO1, ELOVL6, ELP3, EMB, EMC1, ENGASE,
ENO1, ENPP3, ENTPD1, ENTPD4, EPAS1, EPB41, EPB41L3, EPG5, EPHB4, EPM2AIP1, EPN1, EPRS1, EPS8, ERC1, ERI1, ERI2, ERLIN2, ERVFRD-1, ESCO1, ETAA1, ETF1, ETFDH, ETV6, EVPLL, EXOC5,
EXOC7, EXOSC3, EXT2, EYS, EZH2, F5, FADD, FADS1, FAH, FAM107B, FAM13A, FAM167A, FAM184A, FAM187A, FAM20B, FAM219B, FAM227B, FAM234A, FAM3A, FAM53B, FAM53C, FAM76A, FANCA, FANCB, FANCL,
FAR2, FASLG, FAT1, FBN3, FBXL13, FBXL5, FBXO15, FBXO22, FBXO24, FBXO32, FBXO38, FBXO46, FBXO48, FCAR, FCGR2A, FCHSD2, FCRL1, FDXR, FEM1A, FERMT3, FFAR3, FGD4, FGFBP2, FGFR1, FGFR2,
FGR, FIS1, FKBP10, FKBP8, FLAD1, FLNB, FLOT1, FLT4, FMO4, FNBP4, FNIP2, FNTB, FOCAD, FOSL2, FOXN3, FOXP1, FRA10AC1, FRAT1, FRMD4B, FSCN3, FST, FXYD1, FXYD2, FYB1, FZD7,
FZR1, G2E3, G3BP1, G6PD, GABARAPL1, GAK, GALNT1, GALNT14, GALT, GAPDH, GARNL3, GART, GAS7, GATC, GATM, GBA1, GBP3, GBP5, GCC1, GCHFR, GCSAM, GEMIN2, GEN1, GFER, GFM1,
GGA1, GGA3, GGACT, GGCT, GHITM, GLG1, GLUL, GMCL1, GMDS, GMPR2, GNAI2, GNAS, GNB4, GNB5, GNL3L, GNPTG, GOLGA3, GOLGA5, GON4L, GORASP2, GOSR1, GOT1, GPALPP1, GPANK1, GPAT3,
GPATCH11, GPATCH4, GPBP1L1, GPM6B, GPN1, GPN3, GPR108, GPR132, GPR146, GPR180, GPR84, GPR85, GRAMD1A, GRAMD1C, GRB2, GREB1, GRK2, GSDMC, GSTO1, GTF2B, GTF2F1, GTF3A, GTF3C3, GTF3C5, GTPBP10,
GTPBP2, GTSF1, GYG1, GYPC, GYS1, GZF1, H1-10, H2AC11, H2AC25, H2AZ2, H2BC11, H2BC15, H2BC5, H3-3A, H4C1, HADHA, HADHB, HAL, HAUS1, HAUS6, HAX1, HBP1, HCAR2, HCAR3, HDAC11,
HDAC5, HDGF, HDLBP, HEATR5B, HECW2, HERPUD1, HERPUD2, HEXIM1, HGD, HHEX, HINT2, HIPK1, HIPK3, HIVEP2, HK1, HK3, HLA-DMB, HLX, HMBS, HMG20A, HMGCL, HMGN2, HMGN4, HMMR, HMOX1,
HNRNPC, HNRNPF, HNRNPH3, HNRNPU, HOXD11, HPS4, HSD17B11, HSP90AA1, HSPA1A, HSPA1B, HSPA8, HSPA9, HSPBAP1, HTR7, HVCN1, IARS1, ICAM4, ICMT, IDE, IDH1, IDS, IER2, IFFO1, IFI30, IFIT1,
IFIT2, IFITM2, IFNAR1, IFNGR1, IFT122, IFT38, IFT81, IGF1R, IGFLR1, IKBKE, IKBKG, IKZF1, IL10RA, IL10RB, IL18R1, IL1B, IL1RAP, IL1RN, IL23A, IL2RG, IL33R, IL3RA, IL40, IL5RA, ILF2,
ILKAP, ILRUN, IMMT, IMPDH2, INAVA, INCENP, INF2, ING4, ING5, INKA2, INPP1, INPP5B, INTS12, IPCEF1, IPO4, IQCK, IQSEC1, IRAG2, IRAK3, IRF2BP1, IRGQ, ISG20, ISL2, IST1, ITGA7,
ITGAL, ITGB2, ITGB3BP, ITPR2, ITPR3, ITPRIP, IVNS1ABP, JAG1, JDP2, JMJD7, JOSD1, JUND, KANSL1, KAT6B, KAT7, KATNIP, KBTBD3, KBTBD8, KCNE1, KCNQ5, KDM2A, KDM3A, KDM5A, KDM5C, KDSR,
KIAA0232, KIAA0319L, KIAA0930, KIAA1958, KIF18B, KIF27, KLF11, KLF13, KLF5, KLHDC9, KLHL12, KLHL24, KLHL26, KLHL5, KLHL7, KLRC1, KMT2D, KMT2E, KNL1, KNOP1, KNSTRN, KPNA1, KPTN, KRR1, KRT23,
L3MBTL1, LAIR1, LAMP1, LAMTOR1, LAMTOR4, LAMTOR5, LAP3, LAPTM4A, LARP7, LARS1, LARS2, LAX1, LBHD1, LCLAT1, LCMT1, LDLR, LDLRAD3, LDLRAD4, LETMD1, LGALS12, LIG4, LILRA1, LILRA2, LIMA1, LIMCH1,
LIMK2, LIMS1, LIN37, LIN54, LIN7B, LITAF, LMBR1, LMNB1, LMO4, LOC730098, LONRF1, LONRF3, LOXHD1, LPCAT4, LPP, LRBA, LRCH4, LRG1, LRIF1, LRMDA, LRP4, LRRC1, LRRC23, LRRC37A3, LRRC58,
LRRC8C, LRTM1, LSM12, LSM14A, LTAP1, LTBP1, LTBR, LUZP1, LYRM1, LYSMD1, LZTFL1, M1AP, MACO1, MACROD1, MAEL, MAF1, MAFG, MALT1, MAN2A2, MAP1LC3B, MAP2K6, MAP3K12, MAP3K8, MAP4, MAPK3,
MAPK9, MAPKAP1, MAPKAPK3, MAPKAPK5, MARK2, MARS1, MATCAP1, MAZ, MBD4, MBD6, MBNL1, MBP, MCC, MCF2L2, MCM7, MCOLN1, MCRIP1, MCTP1, MDH1, MDP1, ME2, MED23, MED28, MED30, METTL14,
METTL22, METTL8, MFAP3L, MFSD12, MFSD6, MGAT4B, MGRN1, MGST1, MIA2, MIB1, MIB2, MICAL3, MID1IP1, MIDEAS, MIDN, MIER1, MIF4GD, MIMS1, MINDY1, MIS18BP1, MKLN1, MKNK2, MKRN3, MLEC, MLH1,
MLST8, MMADHC, MMP11, MMP14, MMP19, MMS19, MNT, MOB3A, MORC3, MORF4L2, MORN4, MOSPD2, MPG, MPPE1, MPZ, MPZL3, MRC2, MROH8, MRPL1, MRPL16, MRPL17, MRPL3, MRPL35, MRPL38, MRPL46,
MRPL54, MRPL55, MRPS12, MRPS15, MRPS16, MRPS21, MRPS24, MRPS30, MRPS33, MRPS7, MRTO4, MS4A3, MS4A4E, MS4A6A, MSL1, MSL2, MTA2, MTARC1, MTBP, MTF2, MTFR1L, MTHFD1L, MTMR4, MTMR7, MTO1,
MTTP, MX2, MYB, MYBPC1, MYEOV, MYH9, MYL6, MYLK3, MYNN, MYO18A, MYO1F, MYO5A, MYO5B, N4BP2, N4BP2L2, NAA15, NAB1, NAB2, NABP2, NADK, NADK2, NAGK, NAGPA, NARS1, NCAPG2,
NCDN, NCF2, NCKAP1L, NCOA7, NCR3LG1, NDE1, NDEL1, NDRG1, NDST2, NDUFA12, NDUFAF3, NDUFAF6, NDUFC1, NDUFS4, NDUFS7, NEDD4, NEDD8, NEDD8-MDP1, NELFA, NELFB, NELFE, NEMP1, NF1, NFASC, NFAT5,
NFATC2IP, NFE2, NFE2L2, NFIA, NFIL3, NFKBIA, NFKBIB, NFKBID, NFKBIL1, NGLY1, NHEJ1, NIBAN1, NICN1, NIFK, NIN, NINJ2, NIPAL2, NISCH, NKX2-1, NLE1, NLRC5, NLRP2, NME6, NMI, NMRAL1,
NMT1, NOCT, NOG, NOL11, NOL12, NOL8, NOSIP, NOX5, NOXO1, NPEPL1, NQO2, NR3C1, NR4A2, NR4A3, NRDC, NRDE2, NRF1, NRXN1, NRXN2, NSFL1C, NSMAF, NSMCE2, NSUN2, NSUN5, NT5C,
NTMT1, NTRK1, NUCB2, NUDCD2, NUDT18, NUDT9, NUFIP1, NUFIP2, NUMB, NUP35, NUP50, NUP58, NUSAP1, NUTF2, NXF1, OAZ1, OBI1, OCEL1, OCIAD1, ODAD4, ODC1, ODF2, OFD1, OGFOD2, OGG1,
OGT, OIP5, OLR1, OMG, OPA1, OPN3, OPRL1, ORC1, ORC5, OS9, OSBPL8, OSCAR, OSGIN2, OSM, OTUD5, OTUD7A, OXER1, OXNAD1, P2RY11, P2RY8, P3H4, P4HA2, PAAT, PABPC1, PAFAH2,
PAIP1, PAM16, PANK1, PAQR4, PARD6A, PARD6B, PARL, PARN, PARVG, PATL1, PAXBP1, PCBP2, PCCB, PCF11, PCGF1, PCIF1, PCK2, PCLAF, PCNT, PCNX4, PDAP1, PDE4B, PDE6D, PDE7A, PDE7B,
PDK1, PDLIM7, PDP2, PDPK1, PDSS1, PEAK1, PEAK3, PEF1, PER1, PES1, PEX11B, PEX13, PEX16, PEX26, PFKM, PGK1, PGM2L1, PHACTR1, PHF12, PHF19, PHF3, PHGDH, PHIP, PHKB, PHLDB1,
PHLDB3, PHPT1, PHRF1, PHYKPL, PI4K2A, PIEZO2, PIGN, PIK3C3, PIK3CG, PILRA, PIM1, PIP4K2B, PIP4P1, PIP4P2, PITPNC1, PITPNM1, PJA2, PKM, PKN1, PLA2G2C, PLAAT5, PLAUR, PLCB1, PLCB2, PLCD1,
PLCG2, PLCH1, PLCL1, PLCXD1, PLEC, PLEK, PLEKHB2, PLEKHG2, PLEKHH3, PLEKHJ1, PLEKHM1, PLIN5, PLK1, PLK3, PLOD2, PLPP6, PLRG1, PLXDC1, PMM1, PNKD, PNN, PNPLA1, PNPLA2, PNPLA6, PNPLA8,
PNPT1, PNRC1, POC1A, POGZ, POLD1, POLD4, POLE4, POLG, POLG2, POLI, POLM, POLR1G, POLR2D, POLR2I, POLR2L, PPAN, PPARD, PPARG, PPARGC1A, PPIA, PPIB, PPIF, PPIG, PPM1L, PPP1CC,
PPP1R13L, PPP1R15A, PPP1R15B, PPP2CB, PPP2R5A, PPP4C, PPP4R3A, PPP6R1, PRADC1, PRAF2, PRAM1, PRCC, PRCP, PRDM1, PRDM10, PRDX4, PRDX5, PRDX6, PREPL, PRKAB1, PRKACA, PRKCE, PRKCH, PRKD2, PRKRIP1,
PRMT1, PRMT3, PRMT5, PRMT9, PROKR1, PRPF38A, PRR12, PRR13, PRR14, PRRC2B, PRRC2C, PRRG2, PRTN3, PSMA1, PSMB1, PSMB3, PSMB4, PSMB5, PSMD14, PSMD4, PSMD9, PSTK, PSTPIP1, PTK2, PTK2B,
PTPN22, PTPRG, PTX3, PUS10, PUSL1, PXK, PYCR1, PYCR2, PYGL, PYHIN1, PYM1, QKI, QRFPR, R3HDM1, RAB11A, RAB11FIP1, RAB11FIP5, RAB20, RAB2A, RAB31, RAB37, RAB3D, RAB3IL1, RAB44, RAB5IF,
RAB7A, RAB7B, RAB8A, RABEPK, RABGAP1L, RABGEF1, RABGGTB, RABL2A, RAC2, RACK1, RAD17, RAD21, RAD23B, RAD50, RAD52, RAD9B, RALGDS, RAN, RANBP2, RANBP6, RANBP9, RAP1GAP2, RAPGEF1, RARS1, RASAL3,
RASGRP2, RASGRP3, RASL11A, RASSF2, RASSF8, RBBP8, RBCK1, RBM19, RBM39, RBM45, RBPJ, RBPMS, RCAN1, RDH11, RDH5, RECQL4, REEP3, RELCH, REN, REPIN1, RERGL, RETREG1, REV3L, RFFL, RFK,
RFX2, RGL4, RGS18, RGS19, RHBDF1, RHCE, RHEB, RHEX, RHOA, RHOQ, RIMKLB, RIN3, RIPOR2, RLIM, RMDN2, RMDN3, RMI2, RMP64, RNF113A, RNF114, RNF141, RNF145, RNF149, RNF182, RNF185,
RNF2, RNF212, RNF40, RNF43, RNF44, RNMT, RO60, RPAP1, RPGRIP1, RPL10A, RPL13, RPL13A, RPL19, RPL23, RPL24, RPL26, RPL3, RPL30, RPL31, RPL34, RPL37, RPL38, RPLP1, RPN2, RPRD1A,
RPRD2, RPS19, RPS19BP1, RPS27, RPS3A, RPS6KA1, RPTOR, RRBP1, RRM2B, RSL24D1, RSRC1, RSRC2, RSRP1, RSU1, RUBCNL, RUVBL2, RWDD1, RWDD4, RXFP4, RXRA, S100A12, S100A2, S100A8, S100A9, S100PBP,
SACM1L, SALL4, SARS2, SAT1, SATB2, SAXO5, SAXO6, SBNO2, SCAMP2, SCAMP3, SCAP, SCARB1, SCFD1, SCIN, SCLT1, SCN4B, SCN8A, SCNM1, SCO2, SDAD1, SDCBP, SDHAF3, SEC11A, SEC22B, SEC23A,
SEC31A, SEC62, SECISBP2, SEH1L, SEL1L3, SEMA4A, SEMA4D, SENP1, SENP7, SEPHS1, SEPTIN2, SEPTIN7, SERGEF, SERPINB8, SESN2, SET, SETD2, SETD3, SETD5, SETD7, SEZ6, SF3A3, SF3B4, SFR1, SFTA2,
SFTPD, SFXN4, SFXN5, SGMS1, SGO2, SGSH, SGTA, SH2B1, SH2B3, SH2D3A, SH2D3C, SH2D6, SH3BP1, SH3BP2, SH3BP5L, SH3GL1, SH3RF2, SH3YL1, SHARPIN, SHC4, SHKBP1, SIAH1, SIGMAR1, SIK3, SINHCAF,
SIPA1, SIRPB1, SIRT2, SIRT6, SIX5, SKA1, SKIC2, SKIC8, SLA, SLAMF7, SLC11A2, SLC12A8, SLC16A1, SLC16A3, SLC17A5, SLC1A5, SLC22A4, SLC24A2, SLC25A15, SLC25A19, SLC25A28, SLC25A3, SLC25A33, SLC25A51, SLC26A6,
SLC26A9, SLC29A2, SLC2A14, SLC2A3, SLC2A4RG, SLC2A5, SLC33A1, SLC35A3, SLC35B1, SLC35D1, SLC35F3, SLC36A1, SLC36A4, SLC38A1, SLC38A7, SLC39A13, SLC44A1, SLC45A4, SLC49A4, SLC4A1AP, SLC60A1, SLC67A1, SLC75A1, SLC8A1, SLC8B1,
SLC9A1, SLC9B1, SLC9D1, SLF2, SLMAP, SLPI, SLTM, SMAD2, SMAD6, SMAD7, SMAP2, SMARCA2, SMARCAD1, SMARCD3, SMC3, SMC6, SMCHD1, SMG8, SMIM13, SMIM14, SMIM5, SMIM8, SMO, SMPD4, SMU1,
SNAP23, SNRNP27, SNRNP70, SNRPB2, SNRPE, SNRPN, SNTB1, SNX11, SNX12, SNX14, SNX21, SNX3, SOCS2, SP140, SP140L, SP2, SPACA6, SPAG1, SPAG17, SPAG9, SPART, SPATA31G1, SPATC1L, SPC25, SPEF2,
SPI1, SPNS3, SPOCK2, SPOP, SPP1, SPPL2A, SPRED2, SPRY1, SPRY4, SPTAN1, SPTBN4, SPTBN5, SQOR, SQSTM1, SRBD1, SRCIN1, SREBF1, SREK1, SRRD, SRRM2, SRRM5, SRSF3, SSBP1, SSC4D, ST3GAL1,
ST3GAL6, ST7, STAR, STARD7, STAT1, STAT6, STAU1, STIM1, STIM2, STK10, STK35, STK40, STMP1, STRIP1, STRN4, STX1A, STXBP2, SUB1, SUCLG1, SUDS3, SUFU, SUGP2, SULT6B1, SUMF2, SUMO2,
SUN2, SUPT7L, SURF1, SURF2, SUZ12, SYK, SYNCRIP, SYNGR1, SYT11, SYT7, TAF9, TAL1, TAP2, TARBP2, TARDBP, TAX1BP1, TBC1D13, TBC1D16, TBC1D19, TBC1D23, TBC1D25, TBC1D4, TBCB, TBKBP1, TBL1X,
TBL1XR1, TBP, TBPL1, TCEANC, TCF3, TCF4, TCF7L2, TCN1, TCTA, TCTN1, TECR, TEFM, TENT5A, TET1, TEX2, TFB1M, TFCP2, TFE3, TFEB, TFEC, TFRC, TGIF1, THADA, THAP1, THAP9,
THTPA, TIA1, TIGD2, TIMM13, TIMM22, TIMM29, TIMM50, TIPARP, TK2, TKT, TLK1, TLL2, TLR5, TLR9, TM2D1, TM2D2, TM7SF3, TM9SF3, TMBIM1, TMBIM6, TMCO6, TMED5, TMEM102, TMEM114, TMEM134,
TMEM143, TMEM154, TMEM165, TMEM167B, TMEM175, TMEM182, TMEM205, TMEM219, TMEM222, TMEM242, TMEM268, TMEM33, TMEM38B, TMEM41A, TMEM69, TMEM9, TMEM91, TMIGD3, TMPO, TMPRSS15, TMX4, TNFAIP3, TNFAIP6, TNFRSF10B, TNFRSF1A,
TNFSF10, TNFSF13B, TNFSF14, TNIK, TNPO1, TNPO2, TNRC6B, TOM1L2, TOMM20, TOMM5, TOP1, TOPBP1, TP53, TPCN1, TPCN2, TPD52L2, TPGS1, TPM4, TPRKB, TPT1, TRAC, TRAF3IP3, TRAF7, TRAFD1, TRAJ6,
TRAM2, TRAP1, TRAPPC10, TRAPPC11, TRAPPC5, TRAPPC6A, TRAPPC8, TREM1, TRGJP2, TRIAP1, TRIB1, TRIB3, TRIM14, TRIM2, TRIM22, TRIM39, TRIM8, TRIP10, TRIP11, TRIP4, TRIR, TRMT1, TRMT10B, TRMT112, TRPM7,
TRUB1, TRUB2, TSC22D4, TSEN15, TSFM, TSN, TSPAN31, TSPAN4, TSR3, TTC1, TTC22, TTC39C, TTC7B, TTLL4, TTLL6, TTLL9, TTYH2, TTYH3, TUBA4A, TUBGCP3, TULP2, TXLNA, TXN2, TXNDC11, TXNRD2,
U2SURP, UBAC2, UBALD1, UBC, UBE2B, UBE2F, UBE2F-SCLY, UBE2J1, UBFD1, UBLCP1, UBP1, UBR1, UBR4, UBTF, UBXN7, UCHL5, UFM1, UHRF1, UHRF2, UIMC1, UNC13D, UNC45A, UNC50, UPP1, UQCC3,
UQCC6, USB1, USP2, USP3, USP37, USP40, USP49, UTRN, VAMP5, VAT1, VAV3, VBP1, VHL, VLDLR, VMP1, VNN3P, VPS18, VPS29, VPS4B, VPS9D1, VWC2L, WASF1, WASHC5, WASL, WBP4,
WDPCP, WDR31, WDR43, WDR48, WDR70, WDR73, WHAMM, WHR1, WIPF1, WT1, XPOT, XRCC5, XRN1, YARS1, YBX3, YIPF2, YWHAB, YY1AP1, ZBED11, ZBED6, ZBTB1, ZBTB11, ZBTB25, ZBTB35, ZBTB44,
ZBTB45, ZBTB7A, ZC2HC1A, ZC3H11A, ZC3H12A, ZC3H8, ZC3HAV1, ZCCHC8, ZCCHC9, ZDHHC17, ZEB2, ZFC3H1, ZFHX2, ZFP36L2, ZFPL1, ZFR, ZGRF1, ZMAT1, ZMAT2, ZMIZ1, ZNF106, ZNF180, ZNF217, ZNF221, ZNF230,
ZNF24, ZNF25, ZNF260, ZNF276, ZNF280B, ZNF34, ZNF396, ZNF404, ZNF444, ZNF518A, ZNF526, ZNF540, ZNF549, ZNF571, ZNF575, ZNF576, ZNF583, ZNF584, ZNF614, ZNF641, ZNF644, ZNF687, ZNF706, ZNF710, ZNF74,
ZNF740, ZNF766, ZNF775, ZNF778, ZNF780B, ZNF789, ZNF8, ZNF821, ZNFX1, ZNHIT2, ZNRF3, ZSCAN18, ZSCAN23, ZSCAN9, ZWILCH
